GO term: humoral immune response
Species: Danio rerio
Database: Gene Ontology annotations
Description: An immune response mediated through a body fluid.
Identifier: GO:0006959
Parent terms: is a immune response
Child terms with annotated genes: humoral immune response mediated by circulating immunoglobulin (2); complement activation (14); antimicrobial humoral response (10)
Aspect: biological process
Evidence codes: IBA biological aspect of ancestor

Genes annotated directly (2):
- traf3ip2l (TRAF3 interacting protein 2-like): involved in, IBA
- ifnphi3 (interferon phi 3): involved in, IBA

Further genes annotated to more specific terms (22):
c1qc, c4, c6.1, c6.2, c7a, c7b, c8b, c9, cfb, colec11, cxcl8a, hist2h2l, masp1, masp2, meltf, si:ch1073-280e3.1, si:ch211-180a12.2, tfa, tlr21, tlr9, tmsb, wfdc2
